microRNA set: Y-form DNA binding (GO:0000403)
Species: Mus musculus
Database: miEAA, GO Annotations indirect mature

microRNAs (15):
mmu-miR-129-5p mmu-miR-452-3p mmu-miR-466d-5p mmu-miR-466h-5p mmu-miR-466i-5p mmu-miR-466j mmu-miR-466k mmu-miR-466l-5p mmu-miR-466m-5p mmu-miR-466n-5p mmu-miR-5101 mmu-miR-5104 mmu-miR-669m-5p mmu-miR-763 mmu-miR-871-5p
